Compound: TRIGONELLINE
Species: Homo sapiens
Database: Probes & Drugs

Targets (4):
- AMPC: biochemical pActivity 5.25
- FBXO3 (F-box protein 3): biochemical pActivity 4.45
- GABRA1 (gamma-aminobutyric acid type A receptor subunit alpha1): cellular pActivity 7.89
- GABRB1 (gamma-aminobutyric acid type A receptor subunit beta1): cellular pActivity 7.89
